Gene list: Hypoplasia hepatic ductular
Species: Homo sapiens
Database: Enrichr library Rare Diseases AutoRIF ARCHS4 Predictions
Set type: genes associated with a disease
Resource: https://amp.pharm.mssm.edu/geneshot/

Genes (200):
ACE2, ACTN4, AKR7A3, AKT1, ALDOB, AMN, ANPEP, ANXA11, AOC1, APH1A, APOBEC1, ARHGEF16, ATP1A1, ATP8B1, B3GNT3, BAIAP2L2, BTNL3, BTNL8, C11orf86, C1orf115, CANT1, CAPN1, CAPN5, CAPNS1, CCL15-CCL14,
CDC42EP5, CDH1, CDH17, CDHR2, CDHR5, CDX1, CDX2, CEACAM1, CENPB, CERS2, CES2, CGN, CHP2, CHPF2, CLCA1, CLDN3, CLDN4, CLDN7, CLRN3, CORO1B, CPT1A, CREB3L3, CTDSP1, CTDSP2, CTNND1,
CYP4F12, DEFA6, DGAT1, DMBT1, DNM2, DPEP1, ELF3, ELMO3, ENTPD8, EPCAM, EPS8L2, EPS8L3, ERBB3, ERGIC1, ESRRA, FABP1, FABP2, FAM120A, FAM3D, FBRS, FCGBP, FUT3, GAK, GBA3, GMDS,
GNA11, GNB2, GPA33, GUCA2A, GUCY2C, HKDC1, HNF4A, HNF4G, HSD11B2, IGHA2, IL13RA1, IL22RA1, INF2, ISX, KCNQ1, KHNYN, KIAA2013, KRT20, LASP1, LGALS3BP, LGALS4, LRP10, LRP5, MAOA, MAP3K11,
MARK2, MEP1A, MGAM2, MGAT4B, MINK1, MISP, MLEC, MOGAT2, MOGS, MST1R, MTMR11, MTTP, MUC13, MUC17, MUC3A, MVP, MYH14, MYO15B, MYO1A, MYO1D, MYO5B, NBL1, NHERF4, NHSL3, NR1H4,
NR1I2, NUCB1, NUMA1, OLFM4, P4HB, PCNX3, PGAP6, PHGR1, PLA2G2A, PLCB3, PLS1, PLXNB2, POF1B, PPP1R14D, PRAP1, PRR15L, PRSS8, PTPRH, RAB1B, RAB5C, RARA, RBP2, REG4, RRBP1, RUSF1,
RXRA, SDCBP2, SDF4, SEC16A, SEC61A1, SELENOP, SEPTIN9, SI, SLC12A7, SLC13A2, SLC23A1, SLC26A3, SLC38A10, SLC39A5, SLC39A7, SLC51B, SLC5A1, SLC6A19, SLC9A3, SMARCD2, SOWAHB, SPINT1, ST14, ST6GALNAC1, STARD10,
STAT6, TBC1D9B, TEP1, TFF3, TGOLN2, TJP3, TMBIM1, TMEM127, TMEM54, TMIGD1, TNFRSF14, TNFRSF1A, TNRC18, TRIM15, TSPAN8, UGT2A3, UPF1, USH1C, VDR, VIL1, VILL, VIPR1, XPNPEP2, ZG16, ZSWIM8
